# necroptotic process

Organism: Homo sapiens
Source: Harmonizome dataset GO Biological Process Annotations 2023
Set type: biological process
Association: gene-biological process associations from curated gene annotations
Measurement: association by literature curation

A programmed necrotic cell death process which begins when a cell receives a signal (e.g. a ligand binding to a death receptor or to a Toll-like receptor), and proceeds through a series of biochemical events (signaling pathways), characterized by activation of receptor-interacting serine/threonine-protein kinase 1 and/or 3 (RIPK1/3, also called RIP1/3), and which typically lead to common morphological features of necrotic cell death. The process ends when the cell has died. The process is divided into a signaling phase, and an execution phase, which is triggered by the former. (Gene Ontology, GO_0070266)

Genes (10):
- CYLD (CYLD lysine 63 deubiquitinase)
- DNM1L (dynamin 1L)
- FASLG (Fas ligand)
- IPMK (inositol polyphosphate multikinase)
- ITPK1 (inositol-tetrakisphosphate 1-kinase)
- MLKL (mixed lineage kinase domain like pseudokinase)
- PGAM5 (PGAM family member 5, mitochondrial serine/threonine protein phosphatase)
- RIPK1 (receptor interacting serine/threonine kinase 1)
- RIPK3 (receptor interacting serine/threonine kinase 3)
- TRPM7 (transient receptor potential cation channel subfamily M member 7)

Link: http://amigo.geneontology.org/amigo/term/GO_0070266
